Compounds and their targets, DGIdb
Organism: Homo sapiens

CYT-609: TNF (TTD)
PMI-005: TNF (TTD)
TNF alpha kinoid: TNF (TTD)
DLX-105: TNF (TTD)
PF-05230905: TNF (TTD)
CERTOLIZUMAB: TNF (TTD)
PF-06438179: TNF (TTD)
COVA322: TNF (TTD); IL17A (TTD)
ORTATAXEL: TNF (TTD); TUBB1 (TdgClinicalTrial); BCL2 (TdgClinicalTrial)
AVX-470: TNF (TTD, TdgClinicalTrial)
ABX-0401: TNF (TTD, TdgClinicalTrial)
ISIS 104838: TNF (TdgClinicalTrial)
CYTOFAB: TNF (TdgClinicalTrial)
AME-527: TNF (TdgClinicalTrial)
ESBA105: TNF (TdgClinicalTrial)
TGAAC94: TNF (TdgClinicalTrial)
TNF-ALPHA ADENOVECTOR: TNF (TdgClinicalTrial)
CYT007-TNFQB: TNF (TdgClinicalTrial)
PF-04236921: TNF (TdgClinicalTrial); IL6 (inhibitor; ChEMBL, TTD)
AFELIMOMAB: TNF (inhibitor; ChEMBL)
ONERCEPT: TNF (inhibitor; ChEMBL)
LENERCEPT: TNF (inhibitor; ChEMBL)
AZ9773: TNF (inhibitor; ChEMBL)
NERELIMOMAB: TNF (inhibitor; ChEMBL)
GOLIMUMAB: TNF (inhibitor; ChEMBL, TEND, TTD, TdgClinicalTrial)
PEGSUNERCEPT: TNF (inhibitor; ChEMBL, TTD)
PLACULUMAB: TNF (inhibitor; ChEMBL, TTD, TdgClinicalTrial)
OZORALIZUMAB: TNF (inhibitor; ChEMBL, TdgClinicalTrial)
DULANERMIN: TNFRSF10A (agonist, antibody; ChEMBL, MyCancerGenome, TALC); TNFRSF10B (agonist, antibody; ChEMBL, MyCancerGenome, TALC)
MAPATUMUMAB: TNFRSF10A (agonist, antibody; ChEMBL, MyCancerGenome, TALC, TdgClinicalTrial)
SC-67655: TNFRSF10A (agonist; GuideToPharmacology)
Anti-DR5 cells: TNFRSF10B (TTD)
HGS-TR2J: TNFRSF10B (TdgClinicalTrial)
TIGATUZUMAB: TNFRSF10B (agonist, antibody; ChEMBL, GuideToPharmacology)
APOMAB: TNFRSF10B (agonist, antibody; ChEMBL, MyCancerGenome)
LBY-135: TNFRSF10B (agonist, antibody; ChEMBL, MyCancerGenome, TALC)
LEXATUMUMAB: TNFRSF10B (agonist, antibody; ChEMBL, MyCancerGenome, TALC, TTD, TdgClinicalTrial)
DROZITUMAB: TNFRSF10B (agonist; ChEMBL, TALC)
RANK LIGAND: TNFRSF11A (GuideToPharmacology)
TWEAK: TNFRSF12A (GuideToPharmacology)
